Gene list: GOBP_NEGATIVE_REGULATION_OF_CELL_FATE_COMMITMENT
Species: Mus musculus
Database: MSigDB 2026.2.Mm, GO biological process
Description: negative regulation of cell fate commitment
Exact source: GO:0010454

Members (19):
Casz1, Cd69, Dkk1, Fzd7, Gfi1, Glis1, Hes1, Jak3, Lgals1, Loxl3, Mesp1, Nanog, Nkx6-2, Sfrp2, Sostdc1, Spdef, Stat5a, Tbx21, Tnfsf18
